Organism: Homo sapiens
Source: Enrichr library BioPlex 2017
Set type: proteins that physically interact with the named protein or belong to its complex
Resource: http://bioplex.hms.harvard.edu/

Genes (38):
ADSL, AMOT, AMOTL1, ARMCX5, CAMKK2, CDC16, CKAP5, COG2, DDHD2, DMWD, ERCC6L, ERMP1, ITSN1, KDM3B, KIF16B, LSS, MADD, MND1, MTMR3, MTMR4, NCSTN, NEU3, NFKB2, OSBPL11, PALS1,
PDXDC2P, PMF1, PNPLA2, PSMF1, RAB3GAP1, RNF6, RPS6KA2, RUNDC1, SLAIN1, TBC1D2B, TEDC1, TPP2, TRIM65

Gene list: ALOX5
